# APHIDICOLIN

Organism: Homo sapiens
Source: Probes & Drugs

Targets (8):
- HIF1A (hypoxia inducible factor 1 subunit alpha): biochemical pActivity 5.7
- LMNA (lamin A/C): biochemical pActivity 6.1
- ORF28: biochemical pActivity 5.9
- POLA1 (DNA polymerase alpha 1, catalytic subunit): biochemical pActivity 5.58
- RECQL (RecQ like helicase): biochemical pActivity 5.25
- RPL7 (ribosomal protein L7): inhibitor; biochemical pActivity 6.3
- U38: biochemical pActivity 6.4
- UL54: biochemical pActivity 6.36
